microRNA set: Mpv17l
Species: Mus musculus
Database: miEAA, miRTarBase mature

microRNAs (5):
mmu-miR-3473d, mmu-miR-297a-5p, mmu-miR-674-5p, mmu-miR-362-5p, mmu-miR-340-5p
